Organism: Xenopus laevis
Source: Gene Ontology annotations
Aspect: biological process
Evidence codes: IEA electronic annotation

Genes annotated directly (1):
- slc37a3.L (solute carrier family 37 member 3 L homeolog): acts upstream of or within, IEA

GO term: xenobiotic transmembrane transport
The process in which a xenobiotic, a compound foreign to the organism exposed to it, is transported across a membrane. It may be synthesized by another organism (like ampicilin) or it can be a synthetic chemical.
Identifier: GO:0006855
Synonyms: drug membrane transport
Parent terms: is a xenobiotic transport; is a transmembrane transport
